# GOBP_MYELOID_LEUKOCYTE_DIFFERENTIATION

Organism: Mus musculus
Source: MSigDB 2026.2.Mm, GO biological process

myeloid leukocyte differentiation

Members (295):
Erfe, Il33, Itgb1, Clec2g, Rb1, Tob2, Tlr2, Creb1, Cd4, Cd109, Gulp1, Inpp4b, Il3, Calcr, Ninj1, Pou4f2, Gpc3, Gpr68, Igsf23, Ccl19, Cebpb, Dhrs7b, Tm4sf19, Eeig1, Myd88,
Bbln, Ccl3, Tfe3, Atp6ap1, Il4, Naglu, Fstl3, Mef2c, C1qc, Ap3b1, Ccr1l1, Lbr, Nr3c1, Ccdc39, Large1, Spi1, Siglec15, Pir, Sirt1, L3mbtl3, Gpr137b, Eif2ak1, Acin1, Nkx2-3, Ifng,
Mtor, Runx1, Gm12610, Mitf, Tnfsf9, Gimap5, Tjp2, Hax1, Nfatc1, F2rl1, Ikzf1, Adam8, Fos, Jagn1, Itgb8, Nkap, Cflar, Esrra, Sp3, Ccr7, Tmem178, Ccser1, Lrrk1, Batf3, Klf10,
Relb, Vps13a, Itga9, Arid3c, Tspan2, Batf, Gata1, Tmem64, Tcirg1, Gsk3b, Cd81, Bmp2, Bap1, Npm1, Cebpe, Il34, Il3ra, Hsf1, Rara, Sh3pxd2a, Bmp4, Clec2d, Pias3, Plcb1, Tnf,
Tgfb1, Cebpa, Rptor, Vps54, Batf2, Epsti1, Glo1, Rbpj, Il12b, Socs1, Il17a, Il25, Tcta, Zfp36l1, Prkca, Camk4, Itgb6, Sfrp1, Ppp3ca, Trib1, Casp8, Spib, Rab44, Fasn, Gmpr2,
Id2, Abcg2, Inpp5d, Kitl, Zbtb7a, Nfix, Ccl5, Tnfsf11, Gata2, Rbp1, Crb1, Gusb, Dlk1, Clpb, Kdm1a, Epha2, Ifnb1, Taok3, Ctnnbip1, Notch2, Tesc, Diaph3, Ucp2, Pou4f1, Ndp,
Farp2, Pla2g3, Lrrc17, Efna2, Gnas, Ltf, Enpp1, Il5, Psen2, Psen1, Fosl2, Adipoq, Srp54a, Cldn18, Fgfr3, Hhex, Fbxw7, Anxa2, Gba1, Mfsd8, Cdk6, Pilrb1, Mir223, Il31ra, Car2,
Ptpn2, Dcstamp, Ceacam1, Tlr4, Fbn1, Il1rl1, Foxp1, Lef1, Cd101, Gimap3, Fam20c, Ltbr, Cul4a, Tnfrsf11a, Tnfaip6, Ireb2, Fadd, Fes, Gab3, Fam3c, Apcs, Qki, Fabp1, Vegfa, Ift80,
Tfrc, Ndfip1, Tal1, Fshr, Stat5a, Mafb, Apc, Il20, Thoc5, Prdm16, Gfi1b, Lyn, Trem2, Cbfa2t3, Ocstamp, Cartpt, Gpr137, Il17c, Ighe, Stac2, Srp54c, Oscar, Snx10, Med1, Ppargc1b,
Csf1, Il23a, Evi2b, Pik3r1, Zfpm1, Rxra, Il15, Ccl9, Cd300lf, Gpr183, Cited2, Rassf2, P2rx5, Pafah1b1, Hcls1, Ripk1, Ubd, Fcer1g, Coro1c, Lif, Asxl2, Ror2, Tgfbr2, Ctnnb1, Kit,
Ifi207, Myc, Ubash3b, Csf3, Mapk14, Itgam, Nf1, Ccr1, Nrros, Cd74, Mir25, Irf4, Clec2i, Calca, Csf2, Trf, Gpr55, Pirb, Ccn4, Nedd9, Hoxa7, Junb, Atraid, App, Traf6,
Zbtb46, Sbno2, Myh9, Csf1r, Slc4a2, Chuk, Nme1, Ostm1, Tnfrsf11b, Pparg, Prtn3, Gata3, Gab2, Jun, Il5ra, Tyrobp, Slc9b2, Fshb, Src, Prxl2a

Exact source: GO:0002573
